Organism: Danio rerio
Source: FishEnrichr library GO Biological Process 2018
Set type: genes annotated to a Gene Ontology biological process

Genes (41):
- aars1 (alanyl-tRNA synthetase 1)
- aars2 (alanyl-tRNA synthetase 2, mitochondrial (putative))
- adat2 (adenosine deaminase tRNA specific 2)
- cdk5rap1 (CDK5RAP1 mitochondrial tRNA methylthiotransferase)
- cdkal1 (CDKAL1 threonylcarbamoyladenosine tRNA methylthiotransferase)
- ctu1 (cytosolic thiouridylase subunit 1 homolog (S. pombe))
- ctu2 (cytosolic thiouridylase subunit 2 homolog (S. pombe))
- ftsj1 (FtsJ RNA 2'-O-methyltransferase 1)
- gtpbp3 (GTP binding protein 3, mitochondrial)
- mettl1 (methyltransferase 1, tRNA methylguanosine)
- mocs3 (molybdenum cofactor synthesis 3)
- mto1 (mitochondrial tRNA translation optimization 1)
- nat10 (N-acetyltransferase 10)
- nsun2 (NOP2/Sun RNA methyltransferase 2)
- osgep (O-sialoglycoprotein endopeptidase)
- pus1 (pseudouridine synthase 1)
- pus10 (pseudouridine synthase 10)
- pus3 (pseudouridylate synthase 3)
- pusl1 (pseudouridine synthase like 1)
- qng1 (Q-nucleotide N-glycosylase 1)
- sephs1 (selenophosphate synthetase 1)
- sephs3 (selenophosphate synthetase 3)
- si:ch211-225b11
- si:dkey-85a20
- thada (THADA armadillo repeat containing)
- thumpd1 (THUMP domain containing 1)
- thumpd2 (THUMP domain containing 2)
- thumpd3 (THUMP domain containing 3)
- tprkb (Tp53rk binding protein)
- trit1 (tRNA isopentenyltransferase 1)
- trmt112 (tRNA methyltransferase activator subunit 11-2)
- trmt13 (tRNA methyltransferase 13)
- trmt44 (tRNA methyltransferase 44 homolog)
- trmt5 (tRNA methyltransferase 5)
- trmt61a (tRNA methyltransferase 61A)
- trmt61b (tRNA methyltransferase 61B)
- trub1 (TruB pseudouridine (psi) synthase family member 1)
- tyw2 (tRNA wybutosine-synthesizing protein 2)
- tyw3 (tRNA-yW synthesizing protein 3 homolog (S. cerevisiae))
- tyw5 (tRNA-yW synthesizing protein 5)
- wdr4 (WD repeat domain 4)

Set: tRNA modification (GO:0006400)
